Organism: Rattus norvegicus
Source: Rat Genome Database disease ontology annotations
Evidence codes: ISO sequence orthology

Genes annotated directly (1):
- Arhgap19 (Rho GTPase activating protein 19): ISO from OMIM

Disease: Charcot-Marie-Tooth disease type 2KK
A Charcot-Marie-Tooth disease type 2 characterized by motor nerves in the lower limbs, leading to gait difficulties with foot drop, increased falls, muscle atrophy of the lower limbs, and areflexia that has material basis in homozygous mutation in the ARHGAP19 gene on chromosome 10q24.
Identifier: DOID:0061251
Synonyms: Charcot-Marie-Tooth disease, axonal, type 2KK; CMT2KK
Parent terms: is a Charcot-Marie-Tooth disease type 2; is a autosomal recessive disease
